Organism: Arabidopsis thaliana
Source: Gene Ontology annotations
Aspect: molecular function
Evidence codes: IDA direct assay; IEA electronic annotation

Genes annotated directly (2):
- UGT74D1 (UDP-glucosyl transferase 74D1): enables, IDA PMID:23613909
- UGT74E2 (Uridine diphosphate glycosyltransferase 74E2): enables, IDA PMID:20798329; IEA

GO term: indole-3-butyrate beta-glucosyltransferase activity
Catalysis of the reaction: indole-3-butyrate + UDP-D-glucose = indole-3-butyryl-beta-1-D-glucose + UDP.
Identifier: GO:0052638
Synonyms: IBA-Glc synthetase activity; IBA-glucose synthase activity; IBAGlu synthase activity; indol-3-ylbutyrylglucose synthase activity; indole-3-butyric acid glucosyltransferase activity; UDP-glucose:(indol-3-yl)butyrate beta-D-glucosyltransferase activity
Parent terms: is a UDP-glucosyltransferase activity
